Organism: Rattus norvegicus
Source: Gene Ontology annotations
Aspect: biological process
Evidence codes: IEA electronic annotation; ISO sequence orthology

Genes annotated directly (1):
- Fitm2 (fat storage-inducing transmembrane protein 2): involved in, IEA; ISO

Further genes annotated to more specific terms (9):
- Mmut (methylmalonyl-CoA mutase)
- Nudt8 (nudix hydrolase 8)
- Acot7 (acyl-CoA thioesterase 7)
- Cesl1 (carboxylesterase-like 1)
- Nudt19 (nudix hydrolase 19)
- Ces1f (carboxylesterase 1F)
- Nudt7 (nudix hydrolase 7)
- Acot2 (acyl-CoA thioesterase 2)
- Abcd1 (ATP binding cassette subfamily D member 1)

GO term: fatty-acyl-CoA catabolic process
The chemical reactions and pathways resulting in the breakdown of a fatty-acyl-CoA, any derivative of coenzyme A in which the sulfhydryl group is in thiolester linkage with a fatty-acyl group.
Identifier: GO:0036115
Synonyms: fatty-acyl-CoA breakdown; fatty-acyl-CoA catabolism; fatty-acyl-CoA degradation
Parent terms: is a fatty-acyl-CoA metabolic process; is a sulfur compound catabolic process; is a purine-containing compound catabolic process; is a nucleoside phosphate catabolic process; is a fatty acid derivative catabolic process
Child terms with annotated genes: very long-chain fatty-acyl-CoA catabolic process (1); medium-chain fatty-acyl-CoA catabolic process (4); long-chain fatty-acyl-CoA catabolic process (4); butyryl-CoA catabolic process (3); propionyl-CoA catabolic process (3)
